# secondary thickening

Organism: Arabidopsis thaliana
Source: Gene Ontology annotations
Aspect: biological process
Evidence codes: IMP mutant phenotype

Lateral growth of a plant axis (shoot axis or root) that is an increase in thickness resulting from formation of tissue from a secondary thickening meristem.

Genes annotated directly (1):
- HB-2 (homeobox protein 2): acts upstream of or within, IMP PMID:10477292

Identifier: GO:0080191
Parent terms: is a lateral growth
